absent uterus
Mus musculus, Mouse Genome Informatics, Mammalian Phenotype annotations of single-gene genotypes

absence of the female muscular organ of gestation

Identifier: MP:0003558
Synonyms: absence of metra; absence of uterus; absent metra
Parent terms: is a abnormal uterus morphology

Genes whose perturbation gives this phenotype (5):
- Emx2 (empty spiracles homeobox 2): Emx2<tm1Sia>/Emx2<tm1Sia> PMID:9165114
- Kiss1r (KISS1 receptor): Kiss1r<tm1.1(KOMP)Vlcg>/Kiss1r<tm1.1(KOMP)Vlcg>
- Lamc1 (laminin, gamma 1): Lamc1<tm1Umr>/Lamc1<tm1Umr> PMID:12015298
- Pax2 (paired box 2): Pax2<tm1Mbu>/Pax2<tm1Mbu> PMID:10934015
- Wnt9b (WNT family member 9B): Wnt9b<tm1.1Amc>/Wnt9b<tm1.1Amc> PMID:16054034
